ZNF83 (zinc finger protein 83)
Homo sapiens, ChEA3 tissue library, osteoblast

Content: genes co-expressed with the factor in samples of this tissue

Co-expressed genes (300):
CSAD, PARP6, TTLL3, DENND6B, AMT, RNPC3, RP4-800G7.2, RABL2A, BTBD19, SUPT7L, SEC31B, ZNF577, ACAD11, OGT, HERC2P9, SLC2A11, LAT, PPIP5K1, CCDC191, AHSA2P, ZNF875, ZNF224, RSKR, ZNF846, RP11-419C5.2,
POLN, NBPF12, MZF1, EZH1, ZNF117, AF011889.5, TRIM52, SLC23A3, SLC25A27, RP13-104F24.1, TTC21A, IFITM10, RP11-949J7.8, SCAND2P, RP11-927P21.5, PABPC1L, GOLGA6L5P, SRSF11, GOLGA8B, GOLGA8N, ZNF251, EP400P1, TRIM66, DCAF8, ALG13,
AC024560.3, PPIEL, SPIN3, RABL2B, WSB1, PNISR, GTF2IP12, MKNK1, ZNF10, NRBP2, CCNL2, TMPRSS9, FNBP4, ZNF605, HERC2P2, POGZ, HSF4, NPIPB4, STAG3L5P, GABBR1, TBC1D3B, INTS3, HYDIN2, IFT80, NSUN5P1,
ABI2, LUC7L, ELMOD3, ZSCAN30, NPIPA1, SRSF5, KIAA1671, PJVK, AP1G2, LY6G5B, RP13-104F24.3, TCTN1, RP11-33O4.2, RP11-49C9.2, MAN2A2, ECHDC2, ITIH4, DRC11, SH3YL1, IDS, GLIS2, ARVCF, HOOK2, RBM6, RP11-295K3.1,
RCOR3, RBM5, ADAMTS13, CFAP70, AGAP6, ABCA2, LCAT, ITGBL1, RP11-1212A22.4, UBE2G2, LTB4R, SMG1P7, COLQ, ZNF337, KLF8, ZNF320, CELF6, RSRP1, LENG8, ZNF667, MAN2C1, FAM219B, ZNF528, DMTF1, SETD4,
RRN3P1, TTC14, CALML6, PILRB, PHLDB1, ACCS, FHIP1B, HCN3, ZFYVE21, SAMD9L, ASIC3, CCDC180, BBS2, APBB3, UBE2Q2P1, OGA, CYP2E1, ZFC3H1, RGL4, PAN2, RP4-631H13.6, CYP2D6, CH17-5A7.1, CD27, PRSS53,
AC138969.4, THTPA, TUBG2, MYL5, ZNF841, NFAT5, ANAPC4, CCDC57, SYNE4, CCPG1, ZNF767P, BMS1P1, CRYGS, INHA, MEGF6, LRRC37A3, ORMDL1, PLEKHH2, BDH2, ZNF37BP, ZNF84, LDLRAD2, PKD1P6, DYNC2LI1, VAMP1,
GON4L, RBM39, ZNF333, CATSPER2, PHYKPL, AFG3L1P, ZNF397, NDUFAF7, ZFP90, SPTBN4, ZNF655, RALGPS1, GSDMB, PTPRM, CCDC146, DGKA, ZNF677, N4BP2L2, ZNF404, AGAP4, PRMT2, NPIPB5, ZNF135, LTB4R2, RHBDL1,
NHLRC3, MASP2, SAXO4, ERMARD, KHDC4, NEIL1, WDR27, FAM13B, ERV3-1, TMEM67, ZNF862, SCART1, RP11-295P9.13, ANKZF1, NT5C2, CEACAM19, ATOSA, HPX, CYP4V2, MTMR11, UBAP1L, RBP5, FAM156A, GTF2IP20, HSPA12A,
ZMYM6, COL11A2, GOLGA8J, IQCN, ABCC5, ZNF415, NBPF11, IFFO1, CEP126, FGF14, RP5-966M1.6, RP11-15G8.1, WASH5P, MYCBPAP, ADAMTS10, MAST3, BCLAF3, ZNF692, HEG1, ADCY6, QRICH2, ZNF302, IDUA, FYRD1, WNK1,
ARHGEF35, RRM2B, CIRBP, ZNF418, GSTM2, RP11-384K6.6, ZNF248, MAST2, RGS11, SLC12A1, IL18BP, CBFA2T2, BCO2, CCDC159, POLR1HASP, DDX5, MICALL2, NKTR, MST1L, MRNIP, DNAH1, RP11-206L10.2, GARIN1A, STX16, RP11-632K20.7,
SFSWAP, TREX2, RP11-574K11.31, MARF1, CRMP1, GLS, CDK3, GOLM2, TBC1D3P5, SGSM2, L3MBTL1, NDST2, EME2, RP11-726G1.1, ZMAT3, SH3BP5, GLI4, COL8A2, ARPC4-TTLL3, YJEFN3, CCDC154, SLC46A3, CDK5RAP3, TRIM22, TUBGCP6
